Phenotype: auxotrophy
Species: Saccharomyces cerevisiae S288C
Database: Saccharomyces Genome Database phenotype annotations
Description: The inability of an organism to synthesize a specified organic compound required for its growth.
Identifier: APO:0000097
Parent terms: is a nutrient utilization
Child terms with annotated genes: auxotrophy (cysteine) (4); auxotrophy (myo-inositol) (411); auxotrophy (adenine) (13); auxotrophy (riboflavin) (5); auxotrophy (nicotinic acid) (5); auxotrophy (glutamate(1-)) (5); auxotrophy (inositol) (23); auxotrophy (lysine) (10); auxotrophy (pantothenic acid) (7); auxotrophy (pantothenate) (3); auxotrophy (methionine) (24); auxotrophy (thiamine(1+)) (4); auxotrophy (histidine) (9); auxotrophy (dTMP) (2); auxotrophy (leucine) (8); auxotrophy (threonine) (2); auxotrophy (L-threonine) (2); auxotrophy (heme) (5); auxotrophy (tryptophan) (7); auxotrophy (sphingoid) (2); auxotrophy (aromatic amino acid) (2); auxotrophy (homoserine) (3); auxotrophy (methionine | threonine) (4); auxotrophy (arginine) (9); auxotrophy (ornithine) (2); auxotrophy (uracil) (4); auxotrophy (D-mannose) (1); auxotrophy (proline) (1); auxotrophy (choline) (2); auxotrophy (isoleucine) (3); auxotrophy (oleic acid) (1); auxotrophy (leucine | valine) (2); auxotrophy (ergosterol) (11); auxotrophy (long-chain fatty acid) (1); auxotrophy (serine) (2); auxotrophy (5-formyltetrahydrofolic acid) (2); auxotrophy (biotin) (5); auxotrophy (glutathione) (1); auxotrophy (isoleucine | valine) (3); auxotrophy (glutamic acid) (3); auxotrophy (D-glucosamine) (1); auxotrophy (fatty acid) (2); auxotrophy (beta-alanine) (6); auxotrophy (putrescine) (1); auxotrophy (spermidine) (3); auxotrophy (spermine) (4); auxotrophy (L-aspartic acid) (1); auxotrophy (cholesterol) (1); auxotrophy (tetradecanoate) (1); auxotrophy (tetradecanoic acid) (1); auxotrophy (ethanolamine) (2); auxotrophy (lysine | methionine) (1); auxotrophy (vitamin B6) (2); auxotrophy (pyridoxine) (1); auxotrophy (valine) (1); auxotrophy (guanine) (1); auxotrophy (4-aminobenzoic acid) (2); auxotrophy (folic acid) (2); auxotrophy (phenylalanine) (3); auxotrophy (L-histidinol) (1)
Aspect: observable
Further genes annotated only to more specific terms: 586

Genes whose perturbation gives this phenotype (11):
- NTE1 (lysophospholipase): null, classical genetics, choline supplemented growth conditions | elevated temperatur PMID:19841481
- TRP5 (tryptophan synthase TRP5): null, classical genetics, cells require tryptophan for growth PMID:7975891
- MNN1 (alpha-1,3-mannosyltransferase MNN1): unspecified, classical genetics, adenine PMID:4578088
- URH1 (trifunctional uridine nucleosidase/nicotinamide riboside hydrolase/nicotinic acid riboside hydrolase): null, classical genetics, cannot utilize cytidine as sole source of pyrimidines PMID:11872485
- URA5 (orotate phosphoribosyltransferase URA5): null, classical genetics, leaky PMID:4550660
- ARG4 (argininosuccinate lyase ARG4): reduction of function, classical genetics, cells require arginine for growth on minimal media PMID:386351
- RPO26 (DNA-directed RNA polymerase core subunit RPO26): conditional, classical genetics, permissive temperature (30°C) PMID:8887628
- OPI1 (transcriptional regulator OPI1): unspecified, classical genetics, elevated temperature (37°C), significant growth defects in media lacking inositol, especially at elevated temperature; similar re PMID:29941475
- TRP1 (phosphoribosylanthranilate isomerase TRP1): null, classical genetics, requires tryptophan for growth PMID:6248420
- ARG7 (glutamate N-acetyltransferase): null, classical genetics, poor growth on media lacking arginine; similar results with other catalytic pentad residue mutants ( PMID:40140419
- MNN2 (alpha-1,2-mannosyltransferase MNN2): unspecified, classical genetics, adenine PMID:4578088
